# rRNA (pseudouridine) methyltransferase activity

Organism: Xenopus tropicalis
Source: Gene Ontology annotations
Aspect: molecular function
Evidence codes: IBA biological aspect of ancestor; IEA electronic annotation

Catalysis of the transfer of a methyl group from S-adenosyl-L-methionine to a pseudouridine residue in an rRNA molecule.

Genes annotated directly (1):
- emg1 (EMG1 N1-specific pseudouridine methyltransferase): enables, IEA; IBA

Identifier: GO:0070037
Parent terms: is a rRNA methyltransferase activity
